Organism: Gallus gallus
Source: miEAA, miRBase Chromosomes precursor

microRNAs (101):
gga-mir-2984 gga-mir-6659 gga-mir-6608-2 gga-mir-33-1 gga-mir-6555 gga-mir-1743 gga-mir-6676 gga-let-7a-3 gga-mir-12211 gga-mir-6543 gga-mir-1664 gga-mir-1646 gga-mir-15a gga-mir-1806 gga-mir-12209 gga-mir-6608-1 gga-mir-205b gga-mir-20a gga-mir-3539 gga-mir-6708 gga-mir-19b gga-mir-1632 gga-mir-92-1 gga-mir-12214 gga-mir-1738
gga-mir-222a gga-mir-183 gga-mir-17 gga-mir-7449 gga-mir-1604 gga-mir-7452 gga-mir-1651 gga-mir-1555 gga-mir-7447 gga-mir-3525 gga-mir-1736 gga-let-7c gga-mir-6606 gga-mir-1805 gga-mir-1727 gga-mir-1593 gga-mir-12210 gga-mir-1460 gga-mir-1626 gga-mir-7446 gga-let-7b gga-mir-1397 gga-mir-6570 gga-mir-6609 gga-mir-12213
gga-mir-1581 gga-mir-6616 gga-mir-29b-1 gga-mir-29a gga-mir-1709 gga-mir-7450 gga-mir-7451 gga-mir-1742 gga-mir-6656 gga-mir-18a gga-mir-2126 gga-mir-125b-2 gga-mir-19a gga-mir-1596 gga-mir-2127 gga-mir-7445-1 gga-mir-1552 gga-mir-6621 gga-mir-1600 gga-mir-6629 gga-mir-155 gga-mir-7445-2 gga-mir-12207 gga-mir-1708 gga-mir-1695
gga-mir-6700 gga-mir-96 gga-mir-6641 gga-mir-12215 gga-mir-1690 gga-mir-1656 gga-mir-2985-1 gga-mir-16-1 gga-mir-221 gga-mir-1700 gga-mir-99a gga-mir-6581 gga-mir-1645 gga-mir-12212 gga-mir-6559 gga-let-7i gga-mir-12208 gga-mir-182 gga-mir-6672 gga-mir-1683 gga-mir-3524a gga-mir-1657 gga-mir-7448 gga-mir-490 gga-mir-1691
gga-mir-135a-2

microRNA set: Chromosome 1
